# PANC-03-27

Organism: Homo sapiens
Source: Harmonizome dataset COSMIC Cell Line Gene CNV Profiles
Set type: cell line
Association: gene-cell line associations by copy number variation of gene across cell lines
Measurement: copy number variation by microarray

Low copy number (16):
LOC644172 FANCC SMAD4 DEFB4A FAM90A10 FAM90A7 SPAG11A DEFB107B DEFB107A DEFB105A ZNF705B SPAG11B DEFB106A DEFB104B DEFB4B DEFB103A
